umbilical cord morphogenesis
Rattus norvegicus, Gene Ontology annotations

The process in which the anatomical structures of the umbilical cord are generated and organized. The umbilical cord is an organ or embryonic origin consisting of the 2 umbilical arteries and the one umbilical vein. The umbilical cord connects the cardiovascular system of the fetus to the mother via the placenta.

Identifier: GO:0036304
Parent terms: is a anatomical structure morphogenesis; part of umbilical cord development
Aspect: biological process
Evidence codes: IEA electronic annotation; ISO sequence orthology

Genes annotated directly (2):
- Hey1 (hes-related family bHLH transcription factor with YRPW motif 1): involved in, ISO
- Hey2 (hes-related family bHLH transcription factor with YRPW motif 2): involved in, IEA; ISO
